cytoskeleton-nuclear membrane anchor activity
Gallus gallus, Gene Ontology annotations

The binding activity of a molecule that brings together a cytoskeletal protein or protein complex and a nuclear membrane lipid or membrane-associated protein, in order to maintain the localization of the cytoskeleton at a specific location of the nuclear membrane.

Identifier: GO:0140444
Synonyms: cytoskeletal protein-nuclear membrane adaptor activity; cytoskeletal protein-nuclear membrane anchor activity; cytoskeleton nuclear membrane anchor activity; nuclear membrane-cytoskeleton anchor activity
Parent terms: is a protein-membrane adaptor activity
Aspect: molecular function
Evidence codes: IBA biological aspect of ancestor; IEA electronic annotation

Genes annotated directly (1):
- AKAP6 (A-kinase anchoring protein 6): enables, IBA

Genes annotated directly: enables, IEA (4):
- SUN1 (Sad1 and UNC84 domain containing 1)
- SUN2 (Sad1 and UNC84 domain containing 2)
- SYNE2 (spectrin repeat containing nuclear envelope protein 2)
- SYNE3 (spectrin repeat containing nuclear envelope family member)
